# regulation of platelet activation

Organism: Homo sapiens
Source: Harmonizome dataset GO Biological Process Annotations 2025
Set type: biological process
Association: gene-biological process associations from curated gene annotations
Measurement: association by literature curation

Any process that modulates the rate or frequency of platelet activation. Platelet activation is a series of progressive, overlapping events triggered by exposure of the platelets to subendothelial tissue. (Gene Ontology, GO_0010543)

Genes (30):
- SYK (spleen associated tyrosine kinase)
- TLR4 (toll like receptor 4)
- TTF2 (transcription termination factor 2)
- PDGFA (platelet derived growth factor subunit A)
- GP1BB (glycoprotein Ib platelet subunit beta)
- GP5 (glycoprotein V platelet)
- FLNA (filamin A)
- SELENOP (selenoprotein P)
- SLC48A1 (solute carrier family 48 member 1)
- JAK2 (Janus kinase 2)
- GP9 (glycoprotein IX platelet)
- GNAQ (G protein subunit alpha q)
- PDGFRA (platelet derived growth factor receptor alpha)
- CELA2A (chymotrypsin like elastase 2A)
- PLEK (pleckstrin)
- FUNDC2 (FUN14 domain containing 2)
- GP1BA (glycoprotein Ib platelet subunit alpha)
- NANOS3 (nanos C2HC-type zinc finger 3)
- THBD (thrombomodulin)
- PRKCA (protein kinase C alpha)
- APOE (apolipoprotein E)
- TEC (tec protein tyrosine kinase)
- PEAR1 (platelet endothelial aggregation receptor 1)
- PRKCQ (protein kinase C theta)
- PLA2G4A (phospholipase A2 group IVA)
- C1QTNF1 (C1q and TNF related 1)
- FCER1G (Fc epsilon receptor Ig)
- SVEP1 (sushi, von Willebrand factor type A, EGF and pentraxin domain containing 1)
- PDGFB (platelet derived growth factor subunit B)
- LYN (LYN proto-oncogene, Src family tyrosine kinase)

Link: http://amigo.geneontology.org/amigo/term/GO:0010543
